Organism: Homo sapiens
Source: Harmonizome dataset HMDB Metabolites of Enzymes
Set type: metabolite
Association: protein-metabolite associations by manual literature curation
Measurement: association by literature curation

Genes (34):
- APOA1 (apolipoprotein A1)
- APOA4 (apolipoprotein A4)
- APOA5 (apolipoprotein A5)
- APOB (apolipoprotein B)
- APOC3 (apolipoprotein C3)
- APOE (apolipoprotein E)
- CD36 (CD36 molecule (CD36 blood group))
- CEL (carboxyl ester lipase)
- CES1 (carboxylesterase 1)
- CETP (cholesteryl ester transfer protein)
- CPT1A (carnitine palmitoyltransferase 1A)
- CPT1B (carnitine palmitoyltransferase 1B)
- CPT2 (carnitine palmitoyltransferase 2)
- DGAT1 (diacylglycerol O-acyltransferase 1)
- DGAT2 (diacylglycerol O-acyltransferase 2)
- LIPA (lipase A, lysosomal acid type)
- LIPC (lipase C, hepatic type)
- LIPE (lipase E, hormone sensitive type)
- LIPF (lipase F, gastric type)
- LIPG (lipase G, endothelial type)
- LPL (lipoprotein lipase)
- MGLL (monoglyceride lipase)
- MOGAT1 (monoacylglycerol O-acyltransferase 1)
- MOGAT2 (monoacylglycerol O-acyltransferase 2)
- MOGAT3 (monoacylglycerol O-acyltransferase 3)
- MTTP (microsomal triglyceride transfer protein)
- P4HB (prolyl 4-hydroxylase subunit beta)
- PLB1 (phospholipase B1)
- PNLIP (pancreatic lipase)
- PNLIPRP1 (pancreatic lipase related protein 1)
- PNLIPRP2 (pancreatic lipase related protein 2 (gene/pseudogene))
- PNPLA3 (patatin like domain 3, 1-acylglycerol-3-phosphate O-acyltransferase)
- PNPLA4 (patatin like domain 4, phospholipase and triacylglycerol lipase)
- SLC27A1 (solute carrier family 27 member 1)

Gene set: TG(20:1(11Z)/20:0/20:4(5Z,8Z,11Z,14Z))
Link: http://www.hmdb.ca/metabolites/HMDB50384
